# cellular response to chitin

Organism: Arabidopsis thaliana
Source: Gene Ontology annotations
Aspect: biological process
Evidence codes: IBA biological aspect of ancestor; IEP expression pattern; IMP mutant phenotype

Any process that results in a change in state or activity of a cell (in terms of movement, secretion, enzyme production, gene expression, etc.) as a result of a chitin stimulus.

Genes annotated directly (6):
- AT3G15356 (Legume lectin family protein): involved in, IEP PMID:19214436
- AT5G18610 (Protein kinase superfamily protein): involved in, IMP PMID:24750441
- AT5G43068 (uncharacterized protein): acts upstream of or within, IEP PMID:26062745
- CERK1 (chitin elicitor receptor kinase 1): involved in, IEP PMID:22744984; IMP PMID:24750441
- LYK4 (protein kinase family protein / peptidoglycan-binding LysM domain-containing protein): involved in, IEP PMID:22744984; IBA
- LYK5 (Protein kinase superfamily protein): involved in, IEP PMID:22744984; IBA

Identifier: GO:0071323
Parent terms: is a response to chitin; is a cellular response to nitrogen compound; is a cellular response to oxygen-containing compound
